Cell type: Club cell (Clara cell), Lung, Lung adenocarcinoma
Species: Homo sapiens
Database: CellMarker 2.0
Cell Ontology: CL:0000158
Papers: Deciphering cell lineage specification of human lung adenocarcinoma with single-cell RNA sequencing. Nature communications 2021 (PMID 34764257)
Tissue: Lung
Condition: Lung adenocarcinoma

Marker genes (2):
- SCGB1A1 (secretoglobin family 1A member 1): experiment (PMID 34764257)
- CP (ceruloplasmin): experiment (PMID 34764257)
